Organism: Homo sapiens
Source: miEAA, miRTarBase mature

microRNAs (71):
- hsa-miR-495-3p
- hsa-miR-545-3p
- hsa-miR-548i
- hsa-miR-3666
- hsa-miR-548c-5p
- hsa-miR-4291
- hsa-miR-454-3p
- hsa-miR-548b-5p
- hsa-miR-548ap-5p
- hsa-miR-526b-3p
- hsa-miR-548ar-5p
- hsa-miR-4428
- hsa-miR-19b-3p
- hsa-miR-548ay-5p
- hsa-miR-124-3p
- hsa-miR-519a-3p
- hsa-miR-7-1-3p
- hsa-miR-548au-5p
- hsa-miR-30e-3p
- hsa-miR-548j-5p
- hsa-miR-4295
- hsa-miR-6888-5p
- hsa-miR-519c-3p
- hsa-miR-7844-5p
- hsa-miR-548aq-5p
- hsa-miR-4310
- hsa-miR-622
- hsa-miR-142-3p
- hsa-miR-1179
- hsa-miR-19a-3p
- hsa-miR-6080
- hsa-miR-937-5p
- hsa-miR-7-2-3p
- hsa-miR-7157-5p
- hsa-miR-20a-5p
- hsa-miR-548h-5p
- hsa-miR-548bb-5p
- hsa-miR-93-5p
- hsa-miR-548az-5p
- hsa-miR-519d-3p
- hsa-miR-106a-5p
- hsa-miR-20b-5p
- hsa-miR-519b-3p
- hsa-miR-548ae-5p
- hsa-miR-106b-5p
- hsa-miR-559
- hsa-miR-548a-5p
- hsa-miR-548ad-5p
- hsa-miR-548as-5p
- hsa-miR-548d-5p
- hsa-miR-130b-3p
- hsa-miR-4255
- hsa-miR-769-3p
- hsa-miR-5688
- hsa-miR-548t-5p
- hsa-miR-548ak
- hsa-miR-548am-5p
- hsa-miR-451b
- hsa-miR-548w
- hsa-miR-5702
- hsa-miR-548y
- hsa-miR-301a-3p
- hsa-miR-519d-5p
- hsa-miR-301b-3p
- hsa-miR-548o-5p
- hsa-miR-17-5p
- hsa-miR-130a-3p
- hsa-miR-4696
- hsa-miR-183-5p
- hsa-miR-548n
- hsa-miR-548ab

microRNA set: TRIM37
